# positive regulation of mitotic cell cycle, embryonic (GO:0045977)

Organism: Caenorhabditis elegans
Source: WormEnrichr library Coexpression Predicted GO Biological Process 2018
Set type: genes predicted for the term from their co-expression with genes already linked to it

Genes (178):
pole-1 mre-11 bmk-1 gld-4 prp-8 dna-2 wrn-1 csb-1 spt-16 sun-1 rpn-2 rnr-1 smgl-2 nop-1 taf-6.2 imb-2 knl-1 pfs-2 mep-1 tlk-1 pam-1 ergo-1 hcp-1 plk-1 pold-1
npp-10 him-1 mel-28 hcp-4 mus-101 npp-7 lin-36 gon-4 hsr-9 sep-1 cdk-2 pash-1 mut-7 lem-3 npp-8 npp-21 ced-3 mcm-10 ccar-1 hda-1 puf-8 tbcd-1 wee-1.3 mcm-4 T16G12.6
npp-9 T07F8.4 pigo-1 lin-13 top-2 nos-3 ama-1 spt-5 srgp-1 patr-1 mtr-4 hcf-1 scc-1 nasp-2 capg-1 met-2 efl-1 tlf-1 klp-19 zyg-12 ctf-4 isw-1 athp-2 slx-1 orc-5
cye-1 wapl-1 usp-5 lin-35 cdt-2 emb-5 nfi-1 orc-1 htp-3 gip-1 mcd-1 npp-14 gla-3 rga-4 unc-40 nmy-2 aspm-1 cid-1 ntl-2.2 ubr-5 coh-4 cpsf-1 F10E7.11 npp-15 F40F8.11
vps-15 hcp-2 pri-1 rcor-1 K12D12.5 sftb-1 ani-1 taf-1 parg-1 Y57A10A.31 glp-1 eftu-2 sin-3 npp-11 apc-1 smc-4 npp-6 F25G6.9 apr-1 tba-2 drp-1 gex-3 cmtr-1 mex-1 hira-1
set-9 eor-1 rsa-2 xpo-7 spd-2 ect-2 dog-1 tftc-3 rrf-3 rod-1 nos-1 ulp-2 wnk-1 lin-9 sur-2 gon-14 scc-2 mat-1 msh-2 dsh-2 zen-4 scc-3 nprt-1 lex-1 msh-6
icp-1 paa-1 rpa-1 prg-1 him-17 rpn-1 M04F3.5 mcm-7 ifet-1 let-711 set-2 F26F2.7 hrde-1 ubq-1 lin-5 ints-1 par-4 immt-2 apc-17 egl-45 tim-1 rga-3 let-99 zyg-9 xpf-1
cup-5 imb-3 npp-3
